# LFY (AT5G61850)

Organism: Arabidopsis thaliana
Source: AGRIS AtRegNet

Confirmed direct targets, activated, PMID 10417387 (1):
- AP1 (K-box region and MADS-box transcription factor family protein)

Confirmed direct targets, activated, PMID 11440721 (1):
- AG (K-box region and MADS-box transcription factor family protein)

Confirmed direct targets, activated, PMID 11959818 (1):
- AP3 (K-box region and MADS-box transcription factor family protein)

Confirmed direct targets, activated, PMID 14736918 (16):
SUS4, AT1G61830, AT5G49770, AT4G14090, BGLU15, AT5G03230, bZIP, MYB17, ACR7, CAL, AT3G52470, ASN1, AT5G60630, HB51, AT3G19390, TLP8

Confirmed direct targets, activated, PMID 21515819 (2657):
AT3G53470, AT3G24180, AT5G46380, AT5G12900, AT3G52460, AT2G21380, CBSX3, AT4G03290, AT5G03390, C4H, TCP11, AT3G20640, AT4G35110, AT4G36860, TET3, AT2G04170, AT1G12120, MPL1, ABCG8, PG2, J3, AT1G19835, AO, AT3G11850, AT1G09980,
LACS2, AT2G30300, AT3G09980, AT1G35510, AT3G06520, AT3G13880, AT4G38750, OPT6, UMAMIT46, MTA, PYL4, AT2G36570, BBX30, SUS1, ACR3, AT3G44100, AT5G20181, AT2G03550, AT5G66340, AT3G19870, CYP81D7, AT2G19806, AT1G01710, LECRKA4.2, PDE320,
RABH1d, AT5G51105, AT1G75710, LCR50, AT1G24640, VAR3, AT1G18560, AT1G22680, MIR398a, AT4G28550, iPGAM2, AT5G17980, SYP43, AT4G22860, RD21A, HBP5, AT1G05980, AT4G09530, AT3G18500, AT1G80020, AT1G59722, AT3G14710, AT5G66740, AT5G10020, AT3G48208,
PPCK1, AT5G04238, AT4G11320, COR15B, PLL5, AT1G12423, AT5G66550, AT3G49350, CRB, DMP7, EXPA8, ARA-2, AT5G08340, AT1G18390, CYP76C3, AT2G45590, AT1G24160, MAF4, AT5G01734, PROPEP3, PEX11B, AT5G66580, G18F, AT2G23120, HB53,
HEC1, SAG13, MES9, AT2G29340, RTFL21, AT2G17740, LCBK2, AT3G27220, GILP, AT2G22600, MGP2, AT1G54217, AT4G13790, CBL, AT3G61240, AT5G24130, WDR5a, AT3G05220, AT4G25180, MIR396b, AT3G57880, CAX7, PIP5K4, AT5G61970, FKBP12,
AT3G60670, AT2G30990, AT5G57580, AT1G27210, AT3G66652, STN7, WLIM1, PFD3, AT1G21140, AT3G49668, NCED9, AT3G60660, AT2G36571, AT1G55960, PUM9, AT1G27921, UVH3, SAMDC, AT3G13560, PLC9, AT1G77730, ADS2, PHYLLO, AT1G48870, AT3G08030,
AT1G32530, ASP2, AT1G28610, SZF1, AT4G01330, AT5G21950, KMS1, ADF2, AT4G34170, ftsh3, AT1G02180, AT1G22410, AT4G16140, MAPKKK17, MAML-4, AGP20, DND1, AT4G33150, AT5G15175, AT1G59780, AT1G17390, PDE135, CYCJ18, PGSIP5, EMS1,
AT2G03350, AT5G47390, TPI, KCS8, CYP72A15, SYP41, WRKY69, AT1G05790, AT5G47510, ATP5, AT2G31390, AT1G21590, AT1G20290, AT3G43722, HFR1, AT5G18661, AT3G23170, AT2G31790, AT2G45670, AT2G42180, AT3G22920, ABCB27, CID3, AGL20, AT1G71370,
DAZ3, CRR28, AT5G05965, RVE8, AT5G59670, CAB1, CDKE;1, FRS9, MLO2, AT2G34050, AT1G67910, MIR162a, AT1G22690, AGO1, AT2G28920, PP2-B13, AT2G27360, ARR7, AT5G26990, SLT1, CLE8, AT4G03115, KLCR2, AT1G76510, bHLH071,
CAT8, GER2, SAUR21, TTR1, AT3G19030, PARP1, AT1G35612, CDF1, AT2G21300, SHN2, NPGR2, MTO1, TDT, QRT3, GH9B7, SLK2, AT3G03180, AR781, AT2G19630, AT4G37170, HMA3, OBP1, RLP21, AT3G52240, AT2G35070,
AT2G37580, DRT111, GUN5, AT2G34060, ZFP7, AT5G51920, CRK3, LBD9, AT4G34760, AT4G21950, AGL31, DIP2, ACD6, RSH3, UTR3, AT5G65590, AT5G39581, RBP47A, AT5G51650, FdC2, MIR160a, ARF1A1C, AT1G62301, AT1G12190, AT1G48980,
ASPG1, AT1G59660, MYB96, GPAT4, MAPKKK21, AT5G59662, BHLH32, PDE247, NTMC2T5.2, RRF, EMB1674, AT1G73230, AT2G44770, AT2G24890, AT5G14290, ATAF1, RHA1A, AT1G19840, AT4G00165, AT3G50751, AT1G15030, LBD1, AT2G25052, AT1G49010, AT4G18820,
AT4G17098, NSP5, AT3G54740, FZR3, AT4G33440, sks10, EDA6, DFL2, AT4G00700, MYB106, AT4G21060, ARGAH2, AT3G58730, AL3, ZR3, FD3, AT3G16080, AT4G11405, AT1G67690, AT2G46620, AT3G53940, GTR2, AT2G18200, AT5G27900, AT2G43310,
AT3G59430, AT3G20085, STY2, AT3G44740, TLP2, AT2G12462, ML5, AT3G15780, CDS5, AT2G19780, LBD38, AT3G01690, ATPMEPCRD, ABCB21, EMB3135, AT5G07675, CPK15, DOF4.4, AT5G06865, emb2739, CYP86A7, TPC1, AT3G06640, AT3G03430, AT3G26720,
TLL1, AT3G50560, SOT17, OBP2, AT1G53430, AT1G69150, AT5G26848, SARD1, AT1G29640, SWEET3, PGRL1B, PWD, AT5G66440, AT2G40600, AT1G07450, TMM, PTB1, ALDH3F1, AT3G10760, AT5G43930, TIP2;2, GATA4, MSL5, AT5G22400, AT3G06150,
AT1G12450, HDT4, AT2G19130, NF-YB2, AT5G36210, AT5G43960, AT5G62710, ULT2, AT1G27220, RAC3, PTR4, AT4G16830, AGG3, AT5G05100, DRIP2, AT1G74460, AT3G12840, SVR7, LIG6, AT2G39870, AT5G62420, AT3G59470, AT1G49750, AT5G42740, AT3G02010,
AT1G72620, AT3G24506, AT3G55060, AT1G23390, AT3G05155, AT3G60897, UBC3, AT3G58670, AT2G28620, HSL2, AT1G17150, GLN1.3, CAT3, ZW18, AT4G30260, AT2G31150, AT4G01335, AT4G12090, CSLC04, AT4G36230, ICK1, AT2G44920, AIRP2, BBX14, AT3G66654,
AT1G66720, CLC-A, AT1G56020, AT4G08860, AT5G60270, MAF1, LBD16, AT4G01460, AT5G17073, FMO, AT5G13830, MAF3, AT2G41250, ZIP9, AT2G27660, WRKY21, AT3G53990, AT1G01180, MSL3, AT5G57123, AT2G33435, AT4G21930, AT2G36810, SNG1, SYP112,
PIN3, AT1G55210, PRXR1, AT5G26912, PMAT1, CSLA02, GA20OX1, GolS3, A/N-InvF, AT2G19790, M10, AT1G09660, AT5G42530, AT5G52070, AT5G11000, AT3G23171, AT1G76980, RK2, AT3G42786, AT3G51640, IBH1, TFL1, AT1G08985, UNE5, DUF6,
AT5G57340, WRKY2, AT5G04267, AT5G47550, AT2G20562, GSTU15, PEP, AT1G26940, AT5G19030, AT5G10310, YLS2, AT4G14930, PYL5, AT1G61260, AT3G15760, UBC10, AT1G26550, AT5G02530, ERF5, AT5G64855, AT5G65470, SUN2, AT1G14315, AT3G05160, BZIP24,
LBD37, ACD1-LIKE, CLH1, CYP71B19, AUG5, AT3G08810, SPX3, AT1G66190, AT2G36950, AT1G75170, HTA13, AT1G54220, AT4G26550, AT4G18970, CYP705A15, emb2170, BAG2, PSAL, ATR2, AT5G62860, AT5G17080, AT5G36860, NAC057, AT4G15420, BRG3,
AT4G14240, AT5G64270, PUB54, CYP714A1, AT5G20080, AT5G64110, AT5G47635, AT5G65600, AT5G15140, AT5G49280, CP29, BZIP17, AT2G41170, AT4G37180, AT5G05090, DECOY, AT5G39590, AT4G25210, HAB2, AT2G03240, KICP-02, BOP1, ATG2, AT1G24265, bHLH121,
AT1G20430, AT1G63810, VTC5, AT1G67900, AT5G61990, AT2G41178, AT4G10750, ENODL10, AT4G05095, AT5G63490, RHD1, AT1G68500, AT5G09460, AT2G37910, AT1G13830, NAPRT2, MYB74, AT5G22990, AT4G38810, ATSK12, AT5G62150, IGMT4, AT5G51910, AT4G22850, AT5G01110,
AT1G71500, AT3G23172, RHA1B, MIR156c, FAD2, NRT1:2, TIFY10B, SDS, AT1G16080, AT3G09990, AT4G21902, AT3G27965, AT1G27752, AT3G27200, AT2G17990, DGL, AT5G42510, SOG1, AT1G22810, AT1G36940, AT1G01500, DUF4, AT3G28110, AT2G19840, GSL05,
UKL2, MSS3, SLY2, ATL43, VATG3, UBC30, AT4G27130, UBA1A, BTI2, BEH1, MYB41, AT5G08460, AT5G02460, AT4G24975, AT4G36180, AT3G48790, ERCC1, PAO5, AT1G11360, AT5G57080, AT1G61255, AT1G72510, RD26, AT1G06990, P5CS1,
AT5G64120, GGPS4, AT3G07000, NRAMP1, AT1G01630, HPL1, AT2G44760, AGK2, AT5G53710, AT5G17795, AT1G25570, CLL1, AT2G17060, AT3G61750, ABCB23, SNC4, DYT1, GOA, AT1G21010, AT4G34950, CDEF1, BPC6, AT1G30016, ALDH12A1, AT2G39260,
AT4G40030, CPK9, ELF4-L2, AT1G22830, AT3G27330, AT5G63130, AT3G03210, AT1G07550, TIL1, APK1A, PDIL1-4, PHB2, DAYSLEEPER, AT1G22570, AT2G29290, GLN1;5, AT1G07210, SIGC, AT1G30320, AT3G06630, AT3G50390, AT1G21327, APK2A, AT3G53960, EXO70D3,
AT4G18280, CYP81D1, TDP1, AT5G50880, AT1G10865, PME2, AT4G18540, AT3G08740, AT3G53680, TRM8, RTFL15, AT1G09157, AT5G03380, WRKY7, AT4G27415, XTH24, AT1G19060, FAB1, AT1G75090, GLN1;4, ATSDI1, AT3G10720, AT3G57800, AT3G07750, PLA-I{beta]2,
AT5G05113, SKP2B, AT5G12120, MBD11, IAA16, PATL1, AT4G30490, AT1G64180, AT1G18210, AT1G23074, AT5G24915, AT5G12260, sks15, HOT5, RABA1f, AT2G41820, AT5G38890, NIT1, UMAMIT47, AT1G70944, CRK13, DTX35, AT1G29430, AT2G25735, SYTC,
AT4G17390, AT3G01270, BIR6, NCED4, AT1G02228, AT4G20810, AT3G17740, AT1G70550, GSR2, BIO1, RAV1, AT3G57540, AT3G06950, AT2G15070, Hrd1B, UBP1B, AT1G78400, GATA2, AT4G24790, NF-YB12, AT5G57670, AT1G67850, AT1G55770, AT1G55660, AT2G03700,
SUT2, AT1G20300, XTH13, NOF1, CLC-B, AT1G02630, AT5G47380, AT5G38290, AT4G14390, AT1G52560, CESA6, AT5G67150, MEE69, AT2G37900, AT1G61795, STY17, AT4G03420, SQE3, MSL6, AT1G35735, MYB66, ABCG31, BT2, PK1B, AT1G10747,
AT2G24285, AT1G29630, AT1G67855, AT2G17670, VHA-A1, AT4G28240, SEP4, DNF, CAT2, AGD4, EMB1241, AT3G26730, BGLU24, HSP17.6II, AT3G30300, AT4G22030, AT1G29060, AT3G63450, RBP-DR1, EXO70H5, AT1G21520, AT3G06160, AT5G46390, AT1G77620, TOPP2,
AT3G27340, AT3G51950, AT4G11970, AT5G41100, MYB64, AT3G16070, NDC1, UMAMIT45, AT3G26700, SPX1, LCR19, KUP11, AT5G41060, AT1G14630, TIF3H1, DCL3, WRKY40, AT3G53950, AT1G27330, FLA13, AT2G46940, AT5G16030, NF-YC4, PIF7, AT1G77992,
ACT7, AT5G40800, AT1G78880, AT4G15630, VIP2, AT3G62988, CYP83B1, PAP28, AT3G13580, AT5G46770, AT5G04700, TRM25, AT1G34220, AT3G06990, CT-BMY, WRKY36, PEPR2, CAB3, SPT1, CDPK2, PME5, AT1G77790, LNG2, TEM1, KIN10,
IDD1, TPS9, BGAL5, HA2, AT1G09130, AT4G24231, PETC, AT1G74300, PDE149, AT2G18540, BB, AT4G15955, FLA18, AT2G45126, AT1G02190, HB25, TMT3, DEK1, CYP96A10, AT4G32120, AT5G63500, CCD1, AT3G07340, AT5G08750, ALG10,
AT2G16860, AT3G12150, EXPB3, CYP5, EMB269, AT1G22767, AT2G29654, GLDP1, AT1G05970, AT5G43830, AT3G52870, MT2A, MPK20, AT1G30475, MYB28, PAP13, AT5G40910, AT1G20480, CRA1, AT1G69760, BBX28, PEX12, AUD1, DCP1, AT5G51830,
AT1G10090, PEN2, PYL6, AT2G17975, AT1G07460, NLM1, AT4G32130, AT4G10740, CYP71B24, EXO70H8, AT5G06700, AT5G14210, AGP9, AT4G05040, AT5G62720, AT2G25737, AT3G04450, HCS2, XK-1, AT4G19180, AT2G32090, ATHM3, FD, AT2G02050, COL4,
CLV1, AT4G15840, AHL19, AT2G20060, AT1G69420, CER9, AT3G13690, AT3G46140, SEC61 BETA, AT2G17660, AT4G11230, AT5G61997, MYC3, ALDH2C4, AT4G30750, ORP2A, AT5G08450, AT3G48980, AT5G11310, AT1G27213, PGL2, AT2G11240, OCT4, RAT5, LBD42,
AIL6, AT3G10970, AT4G24973, EXGT-A3, AT5G19930, ROXY1, AT1G23070, AT2G30430, FAH1, ECR1, MYB102, AT5G01090, AT5G11900, SESA5, GH9B1, BBX12, PIN4, AT4G31510, AT1G77780, AT3G08820, KUF1, GUN1, AT1G64800, CID11, AT2G36300,
AT5G09620, SAC52, DJ1A, AT3G14870, RTL2, AT2G43240, GPRI1, ATMAK3, APO1, FLA10, AT3G09595, AT3G52220, AT4G36770, PIP2B, AT3G49000, AT1G65810, AT2G04180, WRKY23, AT2G33350, PSAO, RSZ21, AT3G59480, GTE8, CYP71B3, AT1G51160,
AT2G28671, AT1G45120, AT2G34655, IQD13, CCB1, WDL1, HAP8, BZIP27, ANNAT1, WNK5, AT5G52080, AT1G69160, AT2G41380, AT1G32780, NPH3, RBL12, EB1C, MSL10, ABCB2, AT1G54120, AT3G21400, AT1G03200, AT2G42190, AT1G22560, PIP3,
AT1G33440, UGT85A1, RAS1, ALDH3H1, AT2G39240, AT3G10974, UMAMIT43-psi, PFD5, BBX31, AT5G59210, AT1G48990, PSBY, CEL3, At17.1, CNGC19, MEF20, CYP71B11, NIT3, AT5G10010, AT5G17850, AT3G57060, ABCC2, AT2G47560, TEL2, ARI11,
BBX9, AT5G01030, AT1G76580, GASA4, OFP1, AT1G68585, PPa5, AT5G49700, AT1G12440, IDL3, TAS3, LHCA1, AT1G49450, AT5G02420, AT1G04150, AT3G55566, RUS5, RHC2A, MIR172e, ATCSLA15, AT1G77640, AT3G06410, AT4G36245, TRE1, AT5G21105,
AT3G43120, SPR1, RLP19, AT3G51440, AT1G59960, AT1G80380, PDE338, IRE1-1, BGLU27, WAV2, IAA11, AT1G55700, AT4G40050, AT2G06060, AT1G75180, HOS10, AT5G42770, AT4G31136, AUF1, BRX-LIKE3, AT2G35920, MDO1, RLP9, NDP1, AT5G11780,
AT1G17145, AT1G49310, AT3G12965, AT1G11700, KRP2, NFS1, MYB40, AT1G59790, AT2G15380, DSEL, AT5G38510, AT5G17070, AT5G08350, VPS20.1, AT4G00170, AT3G55070, DSS1(V), AT2G45060, AT3G53690, OBE2, AT1G70590, AT1G07380, AT3G19002, AT5G56160, RLP1,
AT5G66650, CNBT1, AT5G52020, AT5G54580, AT4G30500, BHLH100, AT1G29720, AT1G73920, HTA2, AT2G03690, AT1G78020, AT5G57567, SFC, RBCS2B, DIC3, AT5G66780, AT4G16380, NF-YB13, UCN, AT2G03540, AT1G75190, AT5G47229, FUT5, AT5G01960, AT1G27470,
AT5G67140, AT2G44600, AT5G48175, PK1, PAP1, AT5G54030, BOP2, AT1G56030, LGT9, AT5G22280, PPOX, UGD2, AT1G33970, AT1G14550, AT2G47440, AT1G66930, AT1G33810, AT1G64820, PFT1, AT5G10980, AT3G20710, AT1G21610, AT1G68360, FRS8, AT3G19184,
CKX5, AT3G21900, GILT, AXR3, RABA2D, AT2G36580, AGP17, GBSS1, TRS120, AT5G42760, AT5G66330, AT5G05180, XTH6, AT5G02540, AT5G15070, ANTR2, AT5G11420, NGA4, TIM17-3, AT5G14330, AT5G21110, AT2G21120, AT5G37690, AT1G74088, ADT5,
AT3G17200, AT3G21410, AT1G63580, ACA2, AT5G02815, AT4G32140, ARF10, LCD, SEP3, SIGE, LSH2, NUDT11, AT1G25400, AT5G62140, AT2G27520, CA1, AT5G15400, AT2G43320, CPL3, AT5G60260, AT5G63620, BGAL11, HAT3, AT5G61370, SIP3,
COR47, TSBtype2, AT2G26520, RTFL18, AT2G11270, AT5G28491, AT3G03440, AT2G28200, APM1, VEL2, AT3G63460, AT4G39160, AT5G13430, FRB1, ABCB24, AT5G41380, AT2G19850, AT5G25102, HYP1, AT4G38150, MCT1, PGSIP8, AT5G10320, RALFL22, AT1G70581,
AT1G54110, EMB975, MYB30, PKS1, AT1G72080, AT1G67760, TRM18, CRF2, NAD-ME2, RGXT3, EIN4, AT1G08240, AT4G29710, AT3G05810, AT2G44065, CYP96A9, AT3G62820, EDA8, AT1G33110, AT1G54215, AL5, AT1G49590, AT1G76590, AT3G53980, AT2G17760,
AT1G32920, AT1G10000, AT5G12085, AT5G59700, MPS1, AT2G24030, COS1, AT3G17680, AT5G23100, AT3G20720, IREG1, AT3G48240, AT4G23520, AT3G08980, AT5G15220, ATSTE14B, AT2G12461, AT4G31875, PLL3, ADF1, AT5G19950, GDPD3, AT1G60010, AT2G39170, DOGT1,
AT5G57130, AT5G65305, MC9, AT2G17055, AT4G25580, AT1G76880, AT1G27930, CYP707A2, RBP47B, MIOX1, GPP1, RSH2, AT1G69130, AT5G63460, AT3G56140, AT1G55750, AT5G46910, ARK3, LTP5, AT4G39270, FRS4, M17, AT2G18400, MYB87, AT3G51450,
AT5G54585, AT1G10652, AT2G39865, NAC080, AT2G41945, MAM1, AT1G10750, AT4G12700, AT5G27895, AT4G03450, ZFP8, FRD3, CLE17, QQT1, AT1G24145, AT1G28310, EXO70B2, AT3G28040, EXPA6, AT4G27980, AT5G14280, NIP1, BKI1, AT1G77800, YSL6,
AT3G20655, ADNT1, CML11, AT2G23450, AT3G43205, ZDS, AT1G33790, PRF4, MIR163, AT1G10850, AT2G22905, LYM3, AT5G16567, AT3G29040, AT3G43110, AT5G53310, PIP2;8, RPN1A, CAT6, AT5G03660, AT1G72200, AT5G52010, AT1G05440, AT2G30060, LECRKA4.1,
EXL2, UNE2, AT1G35663, UMAMIT44, NADP-ME2, AT4G31130, AT1G11320, AT3G05990, EDA34, UBC27, AT5G47225, AT2G28660, AT4G25170, AT3G56120, COR15A, AT3G13686, PGM, CYP709B1, AT5G15420, AT3G50570, P5CS2, AT5G11330, AT2G35900, WRKY49, SCL30A,
NAC014, ATL63, PUP9, AT1G67856, AT4G11410, PDAT, TPR1, HK3, UGT85A3, ROS4, AT2G25460, AT3G05193, RR18, emb1211, RUB1, AT4G28080, WRKY18, AT3G18930, CPC, AT1G72160, AT3G03160, AT5G51110, AT1G62305, AT2G24300, AT5G62660,
XTH25, AT5G09480, AT5G11730, AT3G48370, AT5G58880, ATERDJ3A, AT4G00305, AT3G42160, AT3G48237, AT5G12440, AT1G64430, NRT1.7, CRK14, AT1G49440, AT5G52050, PIP5K2, EMB140, AT5G66790, AT1G01490, AT1G20490, ERF2, ERF38, GBF2, AT1G74360, AT4G22000,
AT3G63240, AT1G13000, APS4, COL5, bHLH34, IGMT2, AT3G54830, ATMAP4K ALPHA1, AT5G22355, iqd2, AT3G07760, AT2G27650, NP1, TRFL2, ERD6, NEDD1, AT1G52790, ULP1B, AT5G26850, CLPC1, AT4G17080, AT2G27830, AT4G29700, AT3G24480, AT2G39270,
AT1G05770, IDL5, AT1G33600, AT4G15960, AT3G04920, AT3G15110, PP2-B14, NET4B, ROPGEF10, QSOX1, CAO, PAB4, CAB2, GSL09, ML1, AT4G31490, AT2G30310, AT3G14820, SULTR2;1, GRF5, AT4G33160, AT3G61160, AT3G25880, AT4G39170, AT2G20050,
AT5G10760, AT2G42030, AT4G36210, AT1G77060, LAC8, AT2G42020, AT5G06350, WRKY3, ARI13, AT5G62960, MRH6, AT4G17950, AT5G57345, TUB6, AT1G13920, AT5G10990, AT3G02460, AT2G03430, AT3G13950, AT4G21910, AT4G23620, AGD6, AT4G37810, AT2G18410, AT5G59140,
AT5G39600, AT5G05282, AT5G03700, SCL1, AT5G63150, PPI2, AT1G14560, AT4G16490, IQD25, AFB5, UBC16, IMPA-8, AT4G01130, AT3G05980, AO1, AT1G07901, AT4G27720, RLP56, AT5G45180, AT1G24530, AT1G34230, AT2G45290, CM2, AT4G32480, LSM1B,
AT5G66840, AT3G62528, Kin3, ABI1, UBC5, ABCI21, GSTF3, AT2G45120, HEMD, AT1G78830, AT5G19710, AT1G64050, AT3G20015, RALF23, GUT2, AT4G15620, MYB59, IDL1, PAL3, ATB' GAMMA, AT1G55205, AT2G22030, AT1G13360, AT5G24355, AT3G30170,
UGT72E2, AT3G61755, AT3G21320, AT3G47210, AT2G45300, HA11, HCC2, AT4G27400, AT4G24026, AT1G78820, GCN2, AT1G48090, FDM2, AT5G02340, CIPK25, HAC4, AT3G56130, AT5G59070, AT3G59680, AT1G32910, AT5G27920, AT3G11405, GCR1, CBF4, AT3G24190,
AUX1, AT2G23067, AT5G25240, NDL3, AT1G09995, AT5G02430, LARP1a, AT4G12790, CIPK7, AT1G69330, AT1G52565, AT3G22845, AT5G49760, PAB8, AT1G07200, SPL7, AT5G10770, HCF243, AT3G07350, AT5G51900, AT2G19120, GLR2.6, AT4G13400, AT3G43910, AT1G23100,
UGT73C1, AT3G28690, AT5G66658, PLAT1, AT1G19660, AT1G69680, AT1G69030, AT3G53930, AT3G51710, AT3G19035, AT4G15430, WRI1, AT1G69340, PARC6, MIR161, IPT5, NAC099, LSH3, DPE1, NAC1, RWP1, QSOX2, PPDK, AT5G57910, AT1G78620,
AT4G17410, HB4, TCL2, AT5G60680, UMAMIT38, ASL15, AT2G43250, RABA6b, TRP1, RKL1, NAT12, RAD9, AT5G56890, CIPK19, AT5G66950, AT5G38100, AT1G73400, UCP5, AT4G25835, RABC2A, AT5G54020, AT5G56880, AT3G47342, AT3G04860, AT3G57810,
AT3G57790, AT1G18490, EGY3, AT5G21070, AT1G17545, RAB6A, DPMS2, AT4G24265, MYB111, ACYB-2, AT3G63233, WIP2, AT3G11860, HAC5, AT1G63880, AT5G26360, HSFA6A, AT5G19090, SUT4, AT3G12850, AT1G07650, UMAMIT24, AT1G27110, eIF6A, AT3G09380,
AT5G66310, AT5G45950, AT5G62460, AT2G22080, PAB2, CRK16, AT1G72060, TIFY7, TIL, AT5G59060, AT3G52230, AT5G50930, ENODL14, HP6, AT1G73390, NAC004, THH1, AT5G03830, AT5G66940, TKL, AT2G18162, RIC7, AT3G46370, AT3G44390, AT3G15430,
AT5G02811, AT5G44060, AT4G36190, AT2G33190, NUDX19, AT4G14230, AT2G41745, RGS1, AT1G07440, PP7, AT3G49420, ROC1, AT4G00695, BPS2, AT3G01260, AT5G26840, AT1G76185, AT3G55290, AT4G14600, AT5G41050, LCR51, AT5G63120, AT1G22730, AT4G00300, NAC052,
RR16, AT4G30760, AT1G06148, AT5G56220, AT4G22990, AT1G50160, AT3G22150, AT1G67680, RTFL6, TPS7, BEH2, AT1G09150, GID1B, AT5G01950, AT1G77650, AT2G21130, AT3G50800, AT5G14260, AT4G21445, GIS, AT3G48205, AT1G28570, AT1G21395, AT3G10840, AT4G03285,
AT5G22090, G2484-1, ER, AT4G23530, PAR1, AT4G40040, CRF6, AT1G70900, GA3OX1, AT5G37790, AT2G46850, AT1G68580, AT2G29263, AT3G12977, CMT2, PAB3, MPK19, AT1G13930, BAK1, AT1G49000, AT2G38304, AGF2, AT5G23280, EMB1290, FBA4,
TPR16, AT1G50410, AT4G08871, CPSF160, AT1G55650, LQY1, AT1G01170, KT1, AT1G75717, KCR1, AT1G49420, GPT2, ERD4, AT2G23360, AT5G11680, AT5G21060, MEE57, AT3G19790, AT1G72010, BTF3, HSFA6B, AT3G59415, AT4G37820, AT3G54880, OZF1,
NIA2, AT2G01410, ANNAT4, EXLA3, iqd32, MAPKKK5, MLP43, AT4G18815, FLOT1, ATHB13, AT1G65050, AT1G17147, AT1G26558, UMAMIT32, AT5G02330, AT2G44060, LSH1, AGP21, RBCS3B, AT4G24350, CYCB2;4, AT1G66490, AT5G38520, EXO70A1, AT4G39050,
RANBP1, XTH30, AT3G15750, AT4G27740, AT5G43950, CYP72A11, RAC10, AT5G02050, AT5G05820, AT2G24290, ACS8, ABCG37, AT5G49900, AT1G11780, AT5G53500, AT2G39440, AT4G36960, AT4G38900, AT5G28637, AT5G61865, ESE3, AN3, AT1G12100, JAZ5, AAC1,
AT5G53720, AT5G05110, BPC5, AT5G27925, ELIP1, AT5G44980, AT2G41810, D-CDES, AT3G05545, AT1G23710, PUB23, AT1G64420, BMY3, AT2G18890, AT1G25550, AT5G15320, AT1G10280, UBP15, AT5G02960, AT4G22785, SWEET1, AT5G42450, UPF3, AT2G03750, AT4G23770,
MEE16, HSP23.6-MITO, ETFQO, AT3G20650, TSD2, AT4G32342, ADL6, FCA, PAI3, INT1, AT2G46360, COBL8, AT1G74470, ERF15, AT2G01260, AT3G51940, NF-YA3, AT5G46680, AT4G26950, ESL1, AT1G59950, AT1G73240, CCL, AT4G17070, AT1G59930,
FAD6, AT1G02350, AT2G22890, TROL, AT3G14880, G6PD2, AT2G15760, AT4G32340, AT5G38540, CHI, ARI15, SLAH2, NAC045, KAC2, ERF4, CYP71B23, CBSX4, AT3G22142, AT1G03290, AT5G46780, AT5G63145, BCA6, AT1G33102, MYB12, AT1G03250,
ELF4-L1, AT4G39280, AT3G19800, AT3G09975, DAL1, ATCSA-1, GA2OX2, AT3G22810, CYP705A24, AT4G03410, AT4G12810, AT1G10095, AT1G79620, AT1G19830, SLK1, AT5G66540, DREB2C, AT3G51636, CYP72A10, AT4G23760, AT4G17960, AT4G19530, SCL3, RCAR3, ELF3,
PRA1.F1, SCAR4, PTAC6, SRD2, AT1G29460, SFR2, RABA4D, AT5G11930, AT5G60840, NUDT8, AT5G62950, AT1G20515, GRXS13, AT5G20190, AT2G36885, AT3G63020, ATMAP65-6, PRHA, SHB1, FACE2, MPK1, CMT3, AT5G11416, TT7, SCL14,
AT1G03280, AT1G76994, AT4G03113, AT1G30350, AT5G05450, AT2G47250, AT3G44380, AT3G19010, TLP11, HB27, PDE329, AT2G21310, AT1G52900, NIT4, PGIP1, SCE1, AT5G10190, ATL6, AT1G76120, AT5G04680, AT2G41750, eIFiso4G1, AT4G24340, PSBO1, ERF3,
AT5G56260, AT4G36925, AKINBETA1, HAT14, LFY, NF-YB3, pde191, LOL1, emb1473, ICR1, CYTC6A, AT5G22390, AT2G43560, STZ, AT1G63570, AT1G80280, AT1G03240, AT1G29500, AT1G14930, AT1G07520, AT5G52850, AT2G22280, AT5G19175, AT1G27480, AT1G50140,
SP1L3, HAE, HAM2, AT3G63006, WNK1, AT4G21570, AT2G38450, MIR165a, B70, AT5G54630, AT1G60020, CLC-C, AT2G25500, AT1G78890, AT2G27670, AT3G50250, AT5G07980, ERH3, G3Pp1, AT1G80290, AT2G33175, AT5G49710, AT1G52800, AT5G65040, EOL2,
GCD1, UPL6, AT3G58720, AT4G25160, AT3G02242, FTIP1, SDH2-1, AT1G68875, CYP79B3, RHD3, AT1G79630, AT1G10657, TPR12, ATK3, AT1G76954, AT2G45685, AT5G09450, AT1G27750, ANT, LPPepsilon2, AT3G27390, AT4G18282, RBOH F, RD28, DAN1,
AT5G66860, AT5G41400, AT3G19810, AT2G38730, AT2G25070, UMAMIT11, BEE1, AT4G23515, AT1G05430, AT5G41390, AT5G04690, AT2G41000, PHT4;1, AT1G09650, QWRF7, PRA1.F4, BT5, ATSLY1, AT5G07430, AT3G59440, LTPG2, TKI1, ARR9, AT3G05700, AT3G60380,
AT5G20640, AT2G18210, TBL7, AT3G50790, ABF2, GSTF11, AT1G79640, GAI, NAC050, AT1G11785, CCX4, PHB5, AT1G27850, AT1G33360, AT3G51500, AT3G19020, LACS1, AT5G61280, AT1G22403, AT2G25910, EXPA2, AT3G12970, AT2G24040, PHOS34, AT5G15060,
AAE3, UBP14, AT5G02450, AT5G03705, AT5G04235, GL22, EIL2, GALS3, AT5G42440, DWF1, PBL1, AT1G55690, AT3G20010, HAI1, AT2G41950, AT4G00580, AT1G15670, AT1G08390, AT1G56630, AT1G33415, AT2G22590, MUG5, TRI, ETP1, CCR2,
AT3G22133, AT5G01010, AT5G49334, AT5G43790, VPS46.2, MYB51, AT2G46420, EFE, TRM13, MAKR3, AT1G28600, AT1G07280, JAR1, AT3G58676, AT1G35610, AGO10, AT1G72190, AT2G14900, AGP15, AT5G60160, AT5G13845, NAC089, OPT3, RPS2, NRP1,
AT2G26340, AT1G14570, AT1G44835, AT2G43300, CYP709B2, CYP71B17, TIR1, IDD16, SAUR68, AT3G28685, AT5G10880, AT5G63480, AT2G22900, SIM, AT4G15970, AT3G11690, AT5G44990, AT1G20500, ERF8, EDA12, AT1G27120, ATOBGM, AT1G21326, AT2G33509, PP2CA,
AT5G20840, AT4G33100, AT5G62280, LCR59, AT1G23700, AT2G01330, MYB48, AT5G64910, ADT4, AT3G15420, BET9, CYP709B3, ftsh9, RSL4, AT4G37620, PUX5, PGDH, AT3G45210, SIRB, FOLK, AT4G19520, RABG3B, AT5G13440, AT4G39470, CYCD3;2,
EIR1, AT1G17744, AT1G72840, AT1G72500, AT4G15160, AT5G19940, AT3G18940, SIP2;1, AT5G45020, AT1G68380, AT5G48860, BXL2, AT5G66590, AT2G22340, PRP39-2, AT1G28630, AT1G79120, CAF2, AT5G38300, AT5G02140, AT1G69800, ATG8H, AT5G11880, AT1G79420, AT2G26511,
sks4, TPPE, KCS5, GXMT1, AT1G45230, AT5G40810, RR3, GDH2, AT4G28100, AT1G56553, AT3G26511, AT2G33170, CYP98A3, AT1G25275, AT2G28360, CAMBP25, CLE11, AT1G21000, AT1G24140, AT4G24974, AT4G27240, FLS6, UMAMIT16-psi, AT3G12915, ERS1,
AT5G03220, WRKY48, DOF6, MYBL2, AMY2, AT3G25660, AT1G66480, IMD1, AT1G74280, XTH31, SSE1, AT3G05540, TPS8, AT5G65740, AT2G47570, AT4G39720, AT4G21580, GA3OX2, AT3G01490, CAT1, OPCL1, VAMP714, AT2G15750, AT2G44581, AT3G62140,
LPR2, AT5G22080, AT3G60520, AT1G25390, HEMG2, AT2G35910, OFP16, YUC4, AT3G10845, AT4G30150, PIP1C, CEV1, AT1G75200, AT2G39710, AT1G67000, YDA, AT2G25920, WCRKC2, PP2-B15, AT2G43390, RS31a, CIL, A/N-InvC, NAC3, AT5G03710,
AT5G36223, AT1G67920, BTI1, NAC095, ARR3, CHR1, NDL2, AT5G12010, AT3G50400, MEE62, EBF1, AT3G28120, AT5G03050, AT4G20040, RKP, AT1G63835, PID, AT3G05835, AT3G57000, AT3G16580, MAP65-8, CHX16, SCPL13, CRK2, AT3G04732,
AT5G51980, AT1G36936, BOR1, AT2G24240, AT4G39040, SEOR1, AT1G02360, OPR3, AT5G41401, AT5G57570, AT1G22700, MPK5, AT2G33510, AT5G55110, SAC51, AT3G58080, HIS4, AT4G15450, AT4G15830, FWA, AT1G29450, SNZ, APP1, AT5G01015, AT1G67350,
STOMAGEN, ERL1, AT4G12710, SUMO5, AT2G22088, AT1G70200, PD1, TOC1, AT5G04480, SR30, AT5G04780, AT4G13600, STP1, TTA1, AT3G55240, AT4G14740, AT3G15200, BGLU17, AT4G22980, AT1G73020, AT4G05030, AT4G26095, AT5G60150, ORP3C, AT5G19729,
AT1G07580, HAM3, AT5G44590, PBS1, EMB2743, AT1G05020, AT1G70420, PSK3, UPB1, ARLA1A, AT2G22426, AT3G14060, GHS1, DER1, AT1G17900, AT1G48095, AT1G01670, AT4G22190, ARO1, AT2G33180, SCPL34, APT1, JAC1, AT1G66250, CRN,
OTLD1, EMB3131, AT3G51580, AT1G13840, AT4G39380, AT2G20830, AT5G09630, TRM23, AT5G02160, AT5G42430, AT2G38740, AT4G22770, AT2G28940, AT3G45955, AT4G29950, AT5G11425, PIP1;4, AT3G50640, AT4G36170, CYCD4;1, AT5G12910, SWC2, AT1G80500, PRA1.A1, AT4G14530,
LHCB4.1, AT1G13010, THA2, cwINV6, AT4G37175, AT3G02250, SAG29, MDAR1, CYCA2;4, SESA1, AT5G19720, AT1G33370, AT5G02970, AT5G53150, AT1G25240, ESE1, AT2G31005, AT5G07760, ADT6, AT1G05990, CSLA01, LARP1c, AT2G40660, AT1G66245, AT3G46020,
LTP12, ABCI14, PABN1, XLG1, PSY1R, AT3G26085, ARA1, OCT5, CYP72A14, AT2G22425, AT3G05230, TOM6, AT4G21903, AT2G28730, AT1G24600, AGP25, AT3G54730, AT1G56242, RUXF, SPX4, AT1G71520, NST-K1, AT3G15350, AT1G59710, AT3G14100,
SERK2, AT2G03740, HB-3, AT1G30190, AT1G73810, AT4G01090, AT5G05435, BBX15, AT2G03980, AT3G63540, AT3G49410, GATA17, HAM4, AT5G11750, SUC2, TCP20, XIB, AT4G28230, CR4, AT1G33590, KAN, AT2G33360, AT3G17830, AT2G39805, AT5G67430,
HB-8, ARP4A, AT1G19880, AT3G45775, GLX2-5, AT1G31130, RK1, AT5G21960, GOS12, AT3G01250, SLP1, IP5PI, HDG1, AT1G11362, ML4, AT4G36850, AT2G33430, AT1G78010, AT3G51720, ERD14, AT4G36268, MRL7, AT5G59680, PKS4, AT5G59790,
NUDX27, Pnsl5, RPL23AB, AT3G47341, AT5G39060, AT1G74290, AIF1, AT2G15560, BRG1, KUP6, AT2G24880, AT3G12130, AT4G01490, AT3G29034, CYCA2;3, HB21, AT4G35240, AT4G24780, UVH6, AT3G57020, MYB56, BRI1, AT1G72070, AT5G44065, AT5G54620,
AT1G63840, AT5G45170, AT5G58100, AT5G63410, MBF1B, TLP10, CYP96A1, AT4G28085, AT2G23200, PRS, HAK5, AT1G66920, AT3G12835, AT3G03170, AT1G67750, emb2746, AT4G35690, AT4G32330, AT5G58090, AT1G76520, BNQ2, SPH1, TBL18, RTFL5, PRA1.G2,
SAUR63, AT1G48970, AT4G20180, AT1G55760, AT4G13800, MEE40, AT5G59080, AT4G38825, AT2G31335, RAX2, PHOT1, NAC019, AT1G55340, PFK7, MYB37, AT1G63290, Cpn60alpha2, AT3G27210, AT3G57010, AT4G30250, OBP4, AT3G22121, GH9B12, AT3G29647, KT2/3,
AT5G44585, NIP2, AT5G11325, AT2G28725, AT3G10770, PIN7, AT2G24170
